# cellular response to electrical stimulus

Organism: Arabidopsis thaliana
Source: Gene Ontology annotations
Aspect: biological process
Evidence codes: IDA direct assay

Any process that results in a change in state or activity of a cell (in terms of movement, secretion, enzyme production, gene expression, etc.) as a result of an electrical stimulus.

Genes annotated directly (2):
- KCO1 (Outward rectifying potassium channel protein): acts upstream of or within, IDA PMID:31201323
- KCO6 (Ca2+ activated outward rectifying K+ channel 6): acts upstream of or within, IDA PMID:31201323

Identifier: GO:0071257
Parent terms: is a response to electrical stimulus; is a cellular response to abiotic stimulus
